GO term: cellular oxidant detoxification
Species: Xenopus laevis
Database: Gene Ontology annotations
Description: Any process carried out at the cellular level that reduces or removes the toxicity superoxide radicals or hydrogen peroxide.
Identifier: GO:0098869
Parent terms: is a cellular detoxification
Aspect: biological process
Evidence codes: IEA electronic annotation

Genes annotated directly (2):
- prdx6.L (peroxiredoxin 6 L homeolog): acts upstream of or within, IEA
- prdx6.S (peroxiredoxin 6 S homeolog): acts upstream of or within, IEA
